BUNITROLOL
Homo sapiens, Probes & Drugs

Targets (5):
- HTR1A (5-hydroxytryptamine receptor 1A): biochemical pActivity 8.07
- MAOA (monoamine oxidase A): biochemical pActivity 4.92
- ADRA2B (adrenoceptor alpha 2B): biochemical pActivity 4.58
- ADRA2A (adrenoceptor alpha 2A): biochemical pActivity 4.57
- HTR2B (5-hydroxytryptamine receptor 2B): cellular pActivity 4.68
